Organism: Rattus norvegicus
Source: Gene Ontology annotations
Aspect: cellular component
Evidence codes: IDA direct assay; ISO sequence orthology; ISS sequence or structural similarity

Genes annotated directly (3):
- Atp2b3 (ATPase plasma membrane Ca2+ transporting 3): located in, IDA PMID:17183553
- Caps2 (calcyphosine 2): is active in, ISO
- Dab2ip (DAB2 interacting protein): located in, ISS; ISO

GO term: parallel fiber
A parallel fiber results from the bifurcation of a cerebellar granule cell axon in the molecular layer into two diametrically opposed branches, that are oriented parallel to the long axis of the folium.
Identifier: GO:1990032
Parent terms: is a axon
